# rno-miR-208a-3p

Organism: Rattus norvegicus
Source: miRDB v6.0
Method: targets predicted by MirTarget, scored from 50 to 100; a score above 80 is most likely real

Predicted targets, score 80 to 90 (12):
- Cnot9 (CCR4-NOT transcription complex subunit 9)
- Col5a2 (collagen type V alpha 2 chain)
- Csnk2a2 (casein kinase 2 alpha 2)
- Eya4 (EYA transcriptional coactivator and phosphatase 4)
- Itfg1 (integrin alpha FG-GAP repeat containing 1)
- Nlk (nemo like kinase)
- Pak5 (p21 (RAC1) activated kinase 5)
- Rbm14 (RNA binding motif protein 14)
- Snrk (SNF related kinase)
- Sox5 (SRY-box transcription factor 5)
- Ube2v1 (ubiquitin conjugating enzyme E2 V1)
- Vav3 (vav guanine nucleotide exchange factor 3)

Predicted targets, score 90 to 100 (3):
Ets1, Slc39a3, Stc1

Transcript models since retired from RefSeq, score 80 or more (1):
NM_001107035
